PMC9174176-41467 2022 30924 MOESM6 ESM.xlsx-OC3-SYMBOL ONECUT3
Homo sapiens, Enrichr library Rummagene transcription factors

Study: PMC9174176
Set type: gene sets mined from supplementary tables of open-access papers
Resource: https://rummagene.com/

Genes (61):
- ABHD1 (abhydrolase domain containing 1)
- AHRR (aryl hydrocarbon receptor repressor)
- ALDH3B2 (aldehyde dehydrogenase 3 family member B2)
- ANK3 (ankyrin 3)
- ATN1 (atrophin 1)
- BEND4 (BEN domain containing 4)
- CACUL1 (CDK2 associated cullin domain 1)
- CASR (calcium sensing receptor)
- CBLB (Cbl proto-oncogene B)
- CCDC112 (coiled-coil domain containing 112)
- COL13A1 (collagen type XIII alpha 1 chain)
- CORO2B (coronin 2B)
- CSF1R (colony stimulating factor 1 receptor)
- CTNND2 (catenin delta 2)
- EFNA2 (ephrin A2)
- EFNA5 (ephrin A5)
- EGLN3 (egl-9 family hypoxia inducible factor 3)
- EMCN (endomucin)
- EPHA7 (EPH receptor A7)
- FAT3 (FAT atypical cadherin 3)
- GABRG2 (gamma-aminobutyric acid type A receptor subunit gamma2)
- GJA10 (gap junction protein alpha 10)
- GRIA4 (glutamate ionotropic receptor AMPA type subunit 4)
- GTF2A1L (general transcription factor IIA subunit 1 like)
- INTU (inturned planar cell polarity protein)
- IQSEC3 (IQ motif and Sec7 domain ArfGEF 3)
- KCNQ5 (potassium voltage-gated channel subfamily Q member 5)
- KIAA0319 (KIAA0319)
- KRTAP13-2 (keratin associated protein 13-2)
- KRTAP13-4 (keratin associated protein 13-4)
- L1CAM (L1 cell adhesion molecule)
- LARP1 (La ribonucleoprotein 1, translational regulator)
- LPAR3 (lysophosphatidic acid receptor 3)
- LPP (LIM domain containing preferred translocation partner in lipoma)
- MAFB (MAF bZIP transcription factor B)
- MAU2 (MAU2 sister chromatid cohesion factor)
- MCC (MCC regulator of Wnt signaling pathway)
- NKAIN2 (sodium/potassium transporting ATPase interacting 2)
- NOL4 (nucleolar protein 4)
- NR5A2 (nuclear receptor subfamily 5 group A member 2)
- PBX3 (PBX homeobox 3)
- PCGF5 (polycomb group ring finger 5)
- PDZD2 (PDZ domain containing 2)
- PFKFB4 (6-phosphofructo-2-kinase/fructose-2,6-biphosphatase 4)
- PICK1 (protein interacting with PRKCA 1)
- PLPPR1 (phospholipid phosphatase related 1)
- PREX2 (phosphatidylinositol-3,4,5-trisphosphate dependent Rac exchange factor 2)
- PRKCA (protein kinase C alpha)
- PRKG1 (protein kinase cGMP-dependent 1)
- RGS12 (regulator of G protein signaling 12)
- RND3 (Rho family GTPase 3)
- RUNX1 (RUNX family transcription factor 1)
- SATB2 (SATB homeobox 2)
- SEC61G (SEC61 translocon subunit gamma)
- SLC12A2 (solute carrier family 12 member 2)
- SLCO2B1 (solute carrier organic anion transporter family member 2B1)
- SNED1 (sushi, nidogen and EGF like domains 1)
- SNTB1 (syntrophin beta 1)
- TNR (tenascin R)
- UNC5B (unc-5 netrin receptor B)
- ZNF438 (zinc finger protein 438)
